SB-678557-A
Homo sapiens, Probes & Drugs

Targets (11):
- JAK2 (Janus kinase 2): inhibitor; biochemical pActivity 6.14
- CDK16 (cyclin dependent kinase 16): inhibitor; biochemical pActivity 5.97
- CDKL5 (cyclin dependent kinase like 5): inhibitor; biochemical pActivity 7.12
- PIK3CA (phosphatidylinositol-4,5-bisphosphate 3-kinase catalytic subunit alpha): inhibitor; biochemical pActivity 6.74
- MAPK14 (mitogen-activated protein kinase 14): inhibitor; biochemical pActivity 5.77
- GSK3A (glycogen synthase kinase 3 alpha): inhibitor; biochemical pActivity 8.48
- PIK3CD (phosphatidylinositol-4,5-bisphosphate 3-kinase catalytic subunit delta): inhibitor; biochemical pActivity 6.76
- CDK17 (cyclin dependent kinase 17): inhibitor; biochemical pActivity 5.72
- GSK3B (glycogen synthase kinase 3 beta): inhibitor; biochemical pActivity 8.08
- AKT2 (AKT serine/threonine kinase 2): inhibitor; biochemical pActivity 5.62
- RPS6KA6 (ribosomal protein S6 kinase A6): inhibitor; biochemical pActivity 5.94
